Disease: Dehydroepiandrosterone sulfate measurement (procedure)
Species: Homo sapiens
Database: DisGeNET, all sources
UMLS: C0201983
Class: Laboratory Procedure

Score 0.1 to 0.3 (18):
- SULT2A1 (sulfotransferase family 2A member 1)
- PUDP (pseudouridine 5'-phosphatase)
- ARPC1B (actin related protein 2/3 complex subunit 1B)
- CPSF4 (cleavage and polyadenylation specific factor 4)
- ZKSCAN5 (zinc finger with KRAB and SCAN domains 5)
- PTCD1 (pentatricopeptide repeat domain 1)
- ZCWPW1 (zinc finger CW-type and PWWP domain containing 1)
- THADA (THADA armadillo repeat containing)
- CYP3A43 (cytochrome P450 family 3 subfamily A member 43)
- ZNF655 (zinc finger protein 655)
- CMIP (c-Maf inducing protein)
- ZNF394 (zinc finger protein 394)
- MCM9 (minichromosome maintenance 9 homologous recombination repair factor)
- ZNF789 (zinc finger protein 789)
- CASTOR3P (CASTOR family member 3, pseudogene)
- EIF2AK4 (eukaryotic translation initiation factor 2 alpha kinase 4)
- SRP14-DT (SRP14 divergent transcript)
- ATP5MF-PTCD1 (ATP5MF-PTCD1 readthrough)
